# long-chain fatty acyl-CoA binding

Organism: Mus musculus
Source: Gene Ontology annotations
Aspect: molecular function
Evidence codes: IDA direct assay; IEA electronic annotation; ISO sequence orthology

Binding to a long-chain fatty acyl-CoA, any derivative of coenzyme A in which the sulfhydryl group is in a thioester linkage with a long-chain fatty-acyl group. A long-chain fatty acid has an aliphatic tail containing 13 to 22 carbons.

Genes annotated directly (6):
- Pnpla3 (patatin-like phospholipase domain containing 3): enables, IDA (has input oleoyl-CoA; has input linoleoyl-CoA; has input arachidonoyl-CoA; has input palmitoyl-CoA) PMID:22560221; IEA; ISO
- Fabp1 (fatty acid binding protein 1, liver): enables, IDA (occurs in liver; occurs in cytosol; has input oleoyl-CoA) PMID:14516204
- Hnf4a (hepatic nuclear factor 4, alpha): enables, ISO
- Acot7 (acyl-CoA thioesterase 7): enables, IEA; ISO
- Scp2 (sterol carrier protein 2, liver): enables, IEA; ISO
- Dbi (diazepam binding inhibitor): enables, ISO

Identifier: GO:0036042
Synonyms: long-chain fatty acyl-coenyme A binding
Parent terms: is a fatty-acyl-CoA binding
